Compound: ISOCLOZAPINE
Species: Homo sapiens
Database: Probes & Drugs

Targets (18):
- DRD1 (dopamine receptor D1): biochemical pActivity 7.55
- DRD4 (dopamine receptor D4): biochemical pActivity 7.38
- HTR2A (5-hydroxytryptamine receptor 2A): biochemical pActivity 8.75
- CHRM2 (cholinergic receptor muscarinic 2): biochemical pActivity 7.55
- CHRM4 (cholinergic receptor muscarinic 4): biochemical pActivity 7.55
- CHRM3 (cholinergic receptor muscarinic 3): biochemical pActivity 7.55
- DRD2 (dopamine receptor D2): biochemical pActivity 7.4
- HTR2C (5-hydroxytryptamine receptor 2C): biochemical pActivity 8.54
- HTR3A (5-hydroxytryptamine receptor 3A): biochemical pActivity 7.66
- CHRM1 (cholinergic receptor muscarinic 1): biochemical pActivity 7.55
- DRD3 (dopamine receptor D3): biochemical pActivity 6.92
- ADRA1B (adrenoceptor alpha 1B): biochemical pActivity 7.19
- CHRM5 (cholinergic receptor muscarinic 5): biochemical pActivity 7.55
- HTR2B (5-hydroxytryptamine receptor 2B): biochemical pActivity 8.75
- ADRA1A (adrenoceptor alpha 1A): biochemical pActivity 7.19
- ADRA1D (adrenoceptor alpha 1D): biochemical pActivity 7.19
- HTR3B (5-hydroxytryptamine receptor 3B): biochemical pActivity 7.66
- DRD5 (dopamine receptor D5): biochemical pActivity 6.12
